Organism: Mus musculus
Source: miEAA, GO Annotations indirect mature

microRNAs (36):
- mmu-let-7b-5p
- mmu-miR-124-3p
- mmu-miR-136-5p
- mmu-miR-15a-5p
- mmu-miR-17-5p
- mmu-miR-19b-3p
- mmu-miR-204-5p
- mmu-miR-206-3p
- mmu-miR-210-3p
- mmu-miR-211-5p
- mmu-miR-216a-5p
- mmu-miR-216b-5p
- mmu-miR-223-3p
- mmu-miR-301b-3p
- mmu-miR-3065-5p
- mmu-miR-30e-5p
- mmu-miR-31-5p
- mmu-miR-324-3p
- mmu-miR-340-5p
- mmu-miR-343
- mmu-miR-3473c
- mmu-miR-466d-5p
- mmu-miR-466f
- mmu-miR-466h-5p
- mmu-miR-466i-5p
- mmu-miR-466j
- mmu-miR-466k
- mmu-miR-466l-5p
- mmu-miR-466m-5p
- mmu-miR-466n-5p
- mmu-miR-5123
- mmu-miR-592-5p
- mmu-miR-669b-5p
- mmu-miR-669m-5p
- mmu-miR-669n
- mmu-miR-9-5p

microRNA set: dystrophin-associated glycoprotein complex (GO:0016010)
